Set: ribonuclease activity (GO:0004540)
Species: Caenorhabditis elegans
Database: WormEnrichr library GO Molecular Function GeneRIF Predicted zscore
Set type: genes predicted for the term from their co-expression with genes already linked to it

Genes (200):
ints-2, F26F2.7, ythc-2, sqv-5, plk-1, isw-1, hira-1, C27D9.1, pgap-1, R10H10.7, K11H3.8, rad-54.L, nos-1, gsox-1, K12D12.5, scc-1, rod-1, hcp-1, imb-2, ani-2, C50B6.3, usp-4, puf-10, mel-28, ifet-1,
B0511.12, Y59A8B.21, hpo-40, npp-14, pid-5, F26G1.1, apc-17, duo-1, him-17, K09E3.7, puf-8, heri-1, ima-1, F31F6.3, trcs-2, mip-2, C27F2.7, htp-3, let-711, lotr-1, msh-6, wago-4, par-3, ddx-19, ints-7,
gld-4, nmy-2, K05C4.4, sas-1, dgk-4, gldr-2, hrde-1, clk-2, smc-4, memi-1, ima-2, F31F6.2, klp-19, F55A12.5, F33E11.3, npp-21, mcm-2, npp-10, rev-3, drp-1, wee-1.3, lin-36, mrp-7, orc-1, dog-1,
crml-1, F31F6.1, npp-8, Y65A5A.2, gla-3, npp-15, npp-6, rrf-3, D1044.6, K11H3.4, kin-4, C14B1.7, hsr-9, rmh-1, mre-11, smc-6, bltp-2, F25G6.9, duo-3, mrp-4, cku-70, cbd-1, mut-7, rme-2, snpc-4,
ubr-5, cgh-1, apc-1, puf-5, gld-3, sin-3, C09D4.4, him-1, tbcd-1, scc-3, nemp-1, mex-5, nfi-1, nos-3, C50F2.2, par-4, citk-2, bath-19, wago-1, Y41D4B.4, msh-2, C32D5.10, npp-9, mes-1, polq-1,
Y48G1C.8, wrn-1, sumv-1, spd-5, zyg-9, brf-1, npp-7, Y53F4B.9, pold-1, H04D03.2, egg-6, rtel-1, Y77E11A.7, wdr-5.3, attf-3, aspm-1, btf-1, imb-3, Y56A3A.16, npp-12, cpg-1, T26A5.2, rga-3, R06C7.2, ntl-2.2,
athp-2, pole-1, glp-1, ztf-20, F56C9.6, Y57A10A.31, zim-3, mask-1, rcor-1, uba-1, lex-1, T16G12.6, tlk-1, F45F2.10, efa-6, ani-1, smc-3, T19B4.5, zif-1, icp-1, athp-1, Y53C12A.11, rsa-2, Y48G1BL.5, cye-1,
tim-1, ect-2, herd-1, C50E3.5, dock-11, F54E12.2, T07C4.3, npp-3, dna-2, Y119C1A.1, inpp-4B, nefr-1, cpb-3, ced-3, deps-1, R119.1, chs-1, sep-1, smgl-2, met-2, mex-1, puf-3, gex-3, T23H2.3, K09D9.12
